STX12 (Homo sapiens): relations recorded in curated interaction databases

STX12 interacts with ABCA1 (IntAct/BioGRID) [PMID 15469992]; ACE2 (BioGRID) [PMID 34709727]; ACP2 (IntAct/BioGRID) [PMID 26186194, 28514442]; ADPGK (IntAct/BioGRID) [PMID 26186194, 28514442, 33961781]; AHSA1 (BioGRID) [PMID 35271311]; ANKFY1 (BioGRID) [PMID 34079125]; ANXA11 (BioGRID) [PMID 26344197]; APOA1 (IntAct) [PMID 33845483]; AQP6 (IntAct/BioGRID) [PMID 32296183]; AQP8 (IntAct/BioGRID) [PMID 32296183]; ARF6 (BioGRID) [PMID 34079125]; ASPH (BioGRID) [PMID 33961781]; ATG16L1 (BioGRID) [PMID 37689310]; ATG9A (BioGRID) [PMID 34369648]; ATP11C (BioGRID) [PMID 35271311]; ATP4A (BioGRID) [PMID 17255364]; ATP5MG (BioGRID) [PMID 26344197]; ATP6AP2 (BioGRID) [PMID 35271311]; ATP6V0A2 (BioGRID) [PMID 35271311]; ATP6V0C (BioGRID) [PMID 35271311]; ATP6V0D1 (BioGRID) [PMID 35271311]; ATP6V1A (BioGRID) [PMID 35271311]; ATP6V1B1 (BioGRID) [PMID 21674799]; ATP6V1G2-DDX39B (BioGRID) [PMID 35271311]; ATP9A (BioGRID) [PMID 35271311].
STX12 interacts with B3GAT1 (BioGRID) [PMID 34079125]; BCL2L13 (IntAct/BioGRID) [PMID 32296183]; BET1 (IntAct/BioGRID) [PMID 26344197, 29568061]; BIRC3 (BioGRID) [PMID 30948266]; BLOC1S6 (BioGRID/HPRD) [PMID 10610180, 33961781]; BNIP1 (IntAct/BioGRID) [PMID 26186194, 28514442, 33961781]; BZW2 (IntAct/BioGRID) [PMID 26186194, 28514442, 33961781]; CAV1 (BioGRID) [PMID 34079125]; CCDC138 (IntAct/BioGRID) [PMID 26186194, 28514442, 33961781]; CCNF (BioGRID) [PMID 36114006]; CCR1 (BioGRID) [PMID 33961781]; CD79A (IntAct/BioGRID) [PMID 32296183]; CD81 (IntAct) [PMID 32900848]; CDC42 (BioGRID) [PMID 31871319]; CFTR (IntAct) [PMID 36012204]; CISD1 (BioGRID) [PMID 26344197]; CISD2 (IntAct/BioGRID) [PMID 32296183]; CLTA (BioGRID) [PMID 35271311]; COG6 (IntAct/BioGRID) [PMID 28514442]; CUL3 (BioGRID) [PMID 35563538]; DDR2 (IntAct/BioGRID) [PMID 35384245]; DNAJC5 (IntAct/BioGRID) [PMID 29997244]; DPP4 (BioGRID) [PMID 34709727]; DTX2 (IntAct/BioGRID) [PMID 25416956, 31515488, 32296183]; EBP (IntAct/BioGRID) [PMID 32296183].
STX12 interacts with EEA1 (BioGRID/HPRD) [PMID 10458612]; EHD1 (BioGRID) [PMID 26344197]; EIF2B1 (IntAct/BioGRID) [PMID 26186194, 28514442, 33961781]; EIF2B2 (IntAct/BioGRID) [PMID 26186194, 28514442, 33961781]; EIF2B3 (IntAct/BioGRID) [PMID 26186194, 28514442, 33961781]; EIF2B4 (IntAct/BioGRID) [PMID 26186194, 28514442, 33961781]; EIF2B5 (IntAct/BioGRID) [PMID 26186194, 28514442, 33961781]; ELAVL1 (BioGRID) [PMID 19322201]; ENPP4 (BioGRID) [PMID 35271311]; EPB42 (HPRD) [PMID 11936273]; ERGIC3 (IntAct/BioGRID) [PMID 32296183]; EWSR1 (BioGRID) [PMID 24999758]; F3 (BioGRID) [PMID 26186194]; FAM234A (IntAct/BioGRID) [PMID 26186194, 28514442, 33961781]; FAM234B (IntAct/BioGRID) [PMID 26186194, 28514442, 33961781]; FCER1G (BioGRID) [PMID 32296183]; FGFR1 (BioGRID) [PMID 18022941]; FHIP1B (IntAct) [PMID 34882091]; FHIP2A (IntAct) [PMID 34882091]; FKBP4 (BioGRID) [PMID 35271311]; FKBP5 (BioGRID) [PMID 35271311]; FLOT1 (IntAct) [PMID 15469992]; FRMD5 (IntAct/BioGRID) [PMID 26186194, 28514442, 33961781]; GATA3 (IntAct/BioGRID) [PMID 34591612]; GJA1 (BioGRID) [PMID 34079125].
STX12 interacts with GJA8 (BioGRID) [PMID 33961781]; GOLGA2 (IntAct/BioGRID) [PMID 26186194, 28514442, 33961781]; GORAB (IntAct/BioGRID) [PMID 32296183]; GORASP1 (IntAct/BioGRID) [PMID 26186194, 28514442, 33961781]; GOSR1 (IntAct/BioGRID) [PMID 22939629, 26186194, 28514442, 33961781]; GOSR2 (IntAct/BioGRID) [PMID 26186194, 28514442, 33961781]; HGS (BioGRID/HPRD) [PMID 12847087]; HOMER1 (HPRD) [PMID 10833436]; HRAS (IntAct/BioGRID) [PMID 30194290, 30639242]; HSCB (IntAct/BioGRID) [PMID 28380382]; HSPA8 (BioGRID) [PMID 32687490]; IFITM1 (BioGRID) [PMID 34709727]; IFITM3 (IntAct/BioGRID) [PMID 30833792, 34709727]; IGF2R (BioGRID) [PMID 35271311]; IL32 (BioGRID) [PMID 33961781]; ITFG1 (BioGRID) [PMID 25437307]; KASH5 (IntAct/BioGRID) [PMID 32296183]; KCNE3 (BioGRID) [PMID 33961781]; KCNK3 (IntAct) [PMID 36012204]; KDSR (BioGRID) [PMID 33961781]; KIFBP (BioGRID) [PMID 35271311]; KRAS (IntAct/BioGRID) [PMID 30194290, 30639242, 34079125]; LAMP1 (IntAct/BioGRID) [PMID 29568061, 34079125, 35271311]; LAMP2 (BioGRID) [PMID 34079125]; LAMP3 (BioGRID) [PMID 34079125].
STX12 interacts with LAMTOR1 (BioGRID) [PMID 34079125]; LAMTOR2 (BioGRID) [PMID 35271311]; LAMTOR5 (BioGRID) [PMID 35271311]; LEPROTL1 (IntAct/BioGRID) [PMID 32296183]; LGALS9 (BioGRID) [PMID 31995728]; LMBR1L (BioGRID) [PMID 31073040]; LMBRD1 (BioGRID) [PMID 35271311]; LMNA (BioGRID) [PMID 24623722]; LRRC4 (BioGRID) [PMID 33961781]; MAP1B (IntAct/BioGRID) [PMID 30021884]; MAP1LC3B (BioGRID) [PMID 27791468]; MAPT (IntAct) [PMID 35063084]; MARCKS (BioGRID) [PMID 34079125]; MFSD6 (IntAct/BioGRID) [PMID 32296183]; MMGT1 (IntAct/BioGRID) [PMID 32296183]; MOSPD2 (IntAct/BioGRID) [PMID 26186194, 28514442, 33961781]; MOV10 (BioGRID) [PMID 22658674]; MYEF2 (IntAct/BioGRID) [PMID 30021884]; MYH9 (IntAct/BioGRID) [PMID 26496610]; NAPA (IntAct/BioGRID/HPRD) [PMID 9507000, 26186194, 28514442, 30833792, 33961781, 35271311]; NAPB (IntAct/BioGRID/HPRD) [PMID 9817754, 26186194, 28514442, 33961781]; NAPG (IntAct/BioGRID) [PMID 26186194, 28514442, 33961781, 35271311]; NBAS (IntAct/BioGRID) [PMID 26186194, 28514442, 33961781]; NCAPD3 (IntAct) [PMID 29028794]; NDUFS1 (BioGRID) [PMID 22939629].
STX12 interacts with NEMP1 (IntAct/BioGRID) [PMID 32296183]; NMRAL1 (BioGRID) [PMID 31796584]; NOC4L (IntAct/BioGRID) [PMID 26186194, 28514442, 33961781]; NOP14 (IntAct/BioGRID) [PMID 26186194, 28514442, 33961781]; NPC1 (BioGRID) [PMID 33144569]; NRAS (IntAct/BioGRID) [PMID 30194290, 30639242]; NRSN1 (BioGRID) [PMID 33961781]; NSF (IntAct/BioGRID) [PMID 20562859, 33961781, 35271311]; NSG1 (HPRD) [PMID 12070131]; OPN4 (IntAct/BioGRID) [PMID 26186194, 28514442, 33961781]; OPTN (IntAct/BioGRID) [PMID 26186194, 28514442, 33961781]; PDZK1IP1 (IntAct/BioGRID) [PMID 32296183]; PLEKHA4 (BioGRID) [PMID 31091453]; PLPPR2 (IntAct/BioGRID) [PMID 32296183]; PMAIP1 (BioGRID) [PMID 32913203]; PRMT9 (BioGRID) [PMID 26186194]; PRNP (IntAct/BioGRID) [PMID 29791485]; PTGES3 (BioGRID) [PMID 35271311]; PTP4A2 (BioGRID) [PMID 36300783]; PTTG1IP (BioGRID) [PMID 35271311]; RAB11A (BioGRID) [PMID 34079125, 37232246]; RAB11B (BioGRID) [PMID 35271311]; RAB14 (BioGRID) [PMID 35271311]; RAB1A (BioGRID) [PMID 26344197, 35271311]; RAB1B (BioGRID) [PMID 26344197].
STX12 interacts with RAB25 (BioGRID) [PMID 37232246]; RAB2A (BioGRID) [PMID 35271311]; RAB35 (BioGRID) [PMID 34079125]; RAB3B (BioGRID) [PMID 34079125]; RAB4A (BioGRID) [PMID 34079125, 37232246]; RAB5A (BioGRID) [PMID 34079125]; RAB5C (BioGRID) [PMID 34079125, 35271311]; RAB7A (BioGRID) [PMID 34432599]; RAB9A (IntAct/BioGRID) [PMID 29568061, 34079125]; RAC2 (BioGRID) [PMID 31871319]; RAC3 (BioGRID) [PMID 31871319]; RAP1B (BioGRID) [PMID 26344197]; RER1 (BioGRID) [PMID 26344197]; RHOA (BioGRID) [PMID 31871319]; RHOB (BioGRID) [PMID 34079125]; RHOH (BioGRID) [PMID 31871319]; RHOJ (BioGRID) [PMID 31871319]; RHOQ (BioGRID) [PMID 31871319]; RHOU (BioGRID) [PMID 31871319]; RIC3 (IntAct/BioGRID) [PMID 32296183]; RIGI (BioGRID) [PMID 32513696]; RND1 (BioGRID) [PMID 31871319]; RNF13 (IntAct/BioGRID) [PMID 26186194, 28514442]; RNF149 (BioGRID) [PMID 33961781]; RNF4 (BioGRID) [PMID 29180619].
STX12 interacts with RPAP3 (BioGRID) [PMID 35271311]; SCAMP1 (BioGRID) [PMID 35271311]; SCAMP2 (BioGRID) [PMID 35271311]; SCFD2 (IntAct/BioGRID) [PMID 26186194, 28514442, 33961781]; SCGN (BioGRID) [PMID 33961781]; SEC11C (IntAct/BioGRID) [PMID 32296183]; SEC22B (IntAct/BioGRID) [PMID 28514442]; SLC10A6 (IntAct/BioGRID) [PMID 32296183]; SLC66A2 (IntAct/BioGRID) [PMID 32296183]; SLC6A15 (BioGRID) [PMID 35271311]; SLC7A1 (IntAct/BioGRID) [PMID 28514442, 33961781]; SNAP23 (IntAct/BioGRID/HPRD) [PMID 9507000, 26186194, 28514442, 33961781, 35271311]; SNAP25 (IntAct/BioGRID/HPRD) [PMID 9817754, 10886332, 12847087, 30610939]; SNAP29 (IntAct/BioGRID/HPRD) [PMID 9852078, 25416956, 26186194, 26359495, 28514442, 33961781 and 1 more]; SNAP47 (IntAct/BioGRID) [PMID 26186194, 26359495, 28514442, 33961781]; SND1 (BioGRID) [PMID 35831314]; STX10 (IntAct/BioGRID) [PMID 26186194, 28514442, 33961781, 35271311]; STX16 (DIP) [PMID 25799061]; STX18 (IntAct/BioGRID) [PMID 26186194, 28514442, 33961781]; STX1A (IntAct/BioGRID) [PMID 32296183]; STX2 (IntAct/BioGRID) [PMID 32296183]; STX4 (IntAct/BioGRID) [PMID 25416956, 26186194, 28514442, 31515488, 32296183, 33961781 and 1 more]; STX5 (IntAct/BioGRID) [PMID 26186194, 28514442, 33961781]; STX6 (IntAct/DIP/BioGRID/HPRD) [PMID 17159904, 25799061, 26186194, 28514442, 33961781, 34079125 and 1 more]; STX7 (IntAct/BioGRID) [PMID 26186194, 28514442, 33961781, 34079125, 35271311].
STX12 interacts with STX8 (IntAct/BioGRID) [PMID 26186194, 28514442, 33961781, 35271311]; STXBP5 (IntAct/BioGRID) [PMID 26186194, 28514442, 33961781]; STXBP5L (IntAct/BioGRID) [PMID 32296183]; STXBP6 (IntAct/BioGRID) [PMID 28514442, 33961781]; TAF9 (IntAct) [PMID 20195357]; TBC1D15 (IntAct/BioGRID) [PMID 26186194, 28514442, 33961781]; TBC1D17 (IntAct/BioGRID) [PMID 26186194, 28514442, 33961781]; TBK1 (IntAct/BioGRID) [PMID 26186194, 28514442, 33961781]; TFRC (BioGRID) [PMID 34709727, 35271311]; TGOLN2 (IntAct/BioGRID) [PMID 29568061]; TIMMDC1 (IntAct/BioGRID) [PMID 32296183]; TLCD4 (IntAct/BioGRID) [PMID 32296183]; TM9SF4 (BioGRID) [PMID 26344197]; TMEM106B (BioGRID) [PMID 35271311]; TMEM14B (IntAct/BioGRID) [PMID 32296183]; TMEM167B (IntAct/BioGRID) [PMID 32296183]; TMEM17 (IntAct/BioGRID) [PMID 26638075]; TMEM216 (IntAct/BioGRID) [PMID 26638075]; TMEM258 (BioGRID) [PMID 26472760]; TMEM31 (BioGRID) [PMID 32296183]; TMEM86B (IntAct/BioGRID) [PMID 32296183]; TMX2 (IntAct/BioGRID) [PMID 32296183]; TNFRSF10B (BioGRID) [PMID 26186194]; TNFRSF10C (BioGRID) [PMID 33961781]; TNIP1 (BioGRID) [PMID 36898370].
STX12 interacts with TRDN (IntAct/BioGRID) [PMID 28514442, 33961781]; TRIM67 (BioGRID) [PMID 36215168]; TXLNA (IntAct/BioGRID) [PMID 26186194, 28514442]; UBQLN2 (BioGRID) [PMID 30442662]; USE1 (IntAct/BioGRID) [PMID 26186194, 28514442, 33961781]; VAMP2 (IntAct/BioGRID/HPRD) [PMID 9817754, 12847087, 26186194, 28514442, 33961781]; VAMP3 (IntAct/DIP/BioGRID/HPRD) [PMID 9817754, 25799061, 26186194, 28514442, 33961781, 35271311]; VAMP4 (IntAct/DIP/BioGRID/HPRD) [PMID 17159904, 25799061, 26186194, 28514442, 33961781]; VAMP5 (IntAct/BioGRID) [PMID 30833792, 33961781]; VAMP7 (IntAct/BioGRID) [PMID 26186194, 28514442, 33961781, 35271311]; VAMP8 (IntAct/BioGRID) [PMID 26186194, 28514442, 33961781, 35271311]; VDAC1 (BioGRID) [PMID 26344197]; VDAC2 (BioGRID) [PMID 26344197]; VDAC3 (BioGRID) [PMID 26344197]; VPS28 (BioGRID) [PMID 35271311]; VPS45 (BioGRID) [PMID 26186194]; VPS50 (IntAct/DIP) [PMID 25799061]; VPS51 (DIP) [PMID 25799061]; VPS52 (DIP) [PMID 25799061]; VPS53 (DIP) [PMID 25799061]; VTI1A (IntAct/DIP/BioGRID/HPRD) [PMID 17159904, 25799061, 26186194, 28514442, 33961781, 35271311]; VTI1B (IntAct/BioGRID) [PMID 26186194, 28514442, 33961781, 35271311]; YKT6 (IntAct/BioGRID) [PMID 26186194, 28514442, 33961781]; ZDHHC12 (BioGRID) [PMID 33961781]; ZKSCAN1 (IntAct/BioGRID) [PMID 26186194, 28514442, 33961781].
STX12 interacts with ZNF219 (IntAct/BioGRID) [PMID 26186194, 28514442, 33961781].
STX12 is in a complex with HGS (CORUM) [PMID 14769786]; NAPB (CORUM) [PMID 9817754]; SNAP25 (CORUM) [PMID 9817754, 14769786]; VAMP2 (CORUM) [PMID 9817754, 14769786]; VAMP3 (CORUM) [PMID 9817754].